Organism: Candida albicans SC5314
Source: Gene Ontology annotations
Aspect: biological process
Evidence codes: IEA electronic annotation

Genes annotated directly (2):
- CDC14 (phosphoprotein phosphatase): acts upstream of or within, IEA
- DBF2 (serine/threonine-protein kinase): acts upstream of or within, IEA

GO term: positive regulation of mitotic spindle elongation
Any process that activates or increases the frequency, rate or extent of mitotic spindle elongation.
Identifier: GO:1902846
Synonyms: positive regulation of spindle elongation during mitosis; up regulation of mitotic spindle elongation; up regulation of spindle elongation during mitosis; up-regulation of mitotic spindle elongation; up-regulation of spindle elongation during mitosis; upregulation of mitotic spindle elongation
Parent terms: is a regulation of mitotic spindle elongation; is a positive regulation of mitotic sister chromatid segregation
Regulates: positively regulates mitotic spindle elongation
